Organism: Homo sapiens
Source: Harmonizome dataset CCLE Cell Line Proteomics
Set type: cell line
Association: gene-cell line associations by differential expression of genes across cell lines
Measurement: protein expression by mass spectrometry

Genes (315):
ABCB1, MACF1, TTI1, RPP40, ATP8B1, ASB6, PHF10, ERCC2, CD63, BCAT1, PHRF1, ATP6V0A2, TNIK, ZNF445, ATG3, TRIM65, KCTD13, VARS1, AKNA, NDUFAF6, GDPD1, ENPP1, CPNE8, MAGEB2, PRR11,
ERN1, HDGFL3, SERINC5, MED15, UTP23, VPS13D, AKAP5, CWF19L2, TSEN2, SLPI, DCLK2, CNTN1, SENP5, HSD17B7, BORCS5, IST1, SMPDL3A, ISY1, INTS11, MIMS2, RNF139, DNMBP, MAGEC2, STARD13, KLF10,
ANO10, RAB5A, TOMM22, ALDOA, TJP1, PALD1, TXNRD3, DCD, AKAP10, TNS3, WWC3, TCHP, GATD3, CCNH, AUH, CTSB, IGFN1, TRIM29, PARP4, KANK2, MCAT, OPA3, UQCRC1, GSTK1, PIP4K2A,
ACLY, YWHAZ, UBQLN2, SPOUT1, DCT, NSUN3, HIF1AN, CBX6, TERF1, PPM1E, NECTIN3, MMS22L, EEF1AKMT2, ZDHHC20, ARF3, KRT1, TIPIN, MAPKAPK3, PLD1, ACE, SIPA1, LGALS3, MPC2, CDK19, S100A16,
RAP1A, ZNF516, NOP2, SLC15A4, CAPZB, PCNT, STOML2, NDUFAF5, UTRN, NISCH, CHCHD6, CES1, STX4, EPCAM, ACADS, PDE5A, DGKZ, DARS2, SMURF2, MRPS26, ITPK1, ANKRD28, RUFY1, PGPEP1, HSD17B4,
ROCK2, CDC25C, MAP3K1, NOL4L, SUCLG1, SGF29, EIF4E, SPTAN1, MYL4, CAAP1, PLA2G15, AHCY, FADS3, ATG12, TMX4, TOP2B, SLC6A8, MEN1, POLR2D, RIC1, PDS5A, USP20, EXOSC3, DPP3, C18orf32,
MFAP1, ACADVL, STK17A, SPICE1, LNPEP, RHPN2, DOCK8, STX6, FLRT3, TRMT61B, UBL7, SETD7, SLIRP, ELF1, RUNX1, HELZ, PIK3R4, MCM10, NR5A1, GTF2A1, CMTR2, ITGB1, KDM1B, SH3RF1, TTC7B,
AFG1L, CTNNA1, NFX1, SRP19, TRIM32, RSBN1L, OTUD6B, SLC25A32, ARHGEF2, RPL29, WNK1, SMPDL3B, CTSF, XRCC3, ACSF2, TSEN34, CDC16, DDX1, OGFRL1, RANBP6, ENY2, SINHCAF, C1orf21, SAV1, SMPD4,
RANBP3, TNFRSF10D, BIN1, SBNO1, TCERG1, YBX1, CSRP3, TBK1, MRPL40, FBL, PRELID3B, PRPF38A, DGKE, COLEC12, RPS6KA4, FEN1, FHIP1B, NOMO2, MCM2, GRHPR, RTN1, TASOR, HEATR1, SPOCK1, SMDT1,
ZNF410, FCSK, C17orf75, TYR, U2SURP, HLA-A, CHD8, PSMB4, RPP14, PDE4DIP, UBTD2, TCP1, EIF4G1, TSPAN14, RSAD1, GTF2H3, MRPL30, NCBP1, MTAP, DDX28, KMO, R3HDM4, KNSTRN, ZNF143, ITPKA,
QRICH1, INO80, RPS28, THEM4, SCAMP4, APOO, G6PD, SEC16A, FKBP8, SUB1, C1orf174, AP4B1, HMGXB4, KANK4, HSPB8, SVIP, PLA2G4A, FAHD2B, RHBDF2, PMVK, SDHA, PPIC, USP7, MRPL35, KPNA4,
SF3B1, MYH2, CCNB2, TTN, ATXN7L3, MTERF1, TPCN1, CASP9, CD2AP, GPAT4, METTL14, INTS14, TIMM21, GET1, CINP, LAMB3, SF3B5, TYW3, ARB2A, HSPA13, GSKIP, SH3D19, SAMD4A, SLC6A2, ENO3,
SCD, ARSL, DHX34, ALCAM, ACTBL2, SSBP2, CCDC93, LRRFIP1, NEU1, ZNF512, UQCR10, OCIAD1, SCRN2, PITX3, FLAD1

Gene set: HCC1187_BREAST
Breast Invasive Ductal Carcinoma cell line (Cancer Cell Line Encyclopedia)
Link: https://depmap.org/portal/cell_line/HCC1187_BREAST
